Organism: Homo sapiens
Source: Enrichr library Rummagene signatures
Set type: gene sets mined from supplementary tables of open-access papers
Resource: https://rummagene.com/

Labelled down (115):
ISOC1 SAAL1 EXOSC8 CENPN ASF1A PPA2 RBBP7 TFDP3 LIN7C CBX3 DTYMK MTERF3 RFC2 TCP1 TFDP1 CSE1L SLBP ABCE1 MCM7 MRPL39 NOL11 SMIM30 MCM4 SFXN1 SRSF3
HMGN3 PPID UMPS FH SNRPA1 CDC20 USP10 NSMCE4A WTAP HMGB1 KNSTRN KIF22 EXOSC9 CYB5B HAT1 MCMBP TYMS SDHD TMX1 KPNA2 PTGES3 CNOT9 CDCA4 ACTL6A UBE2C
SKA2 DNAJC9 HNRNPR GEMIN2 API5 CLIC4 G3BP1 ATPAF1 RBMX EIF4G2 RANBP1 H2AZ1 RRM1 ARL6IP1 UBE2T MCM3 CKS2 ASNS GART THOC3 SNRNP40 BRIX1 PRPF38A CEP20 DDX39A
HMGN2 EFTUD2 ANP32E FEN1 KDM1A GPN3 H2AZ2 TIPIN RFC4 LRR1 CHORDC1 TUBA1B BUB3 HNRNPH1 DDX3X NUP37 TK1 MAD2L1 PXMP2 CACYBP GINS2 UCHL5 PSIP1 RPP30 TMEM38B
PSAT1 GMPS EXOSC10 CALM2 SNRPA TSEN15 CCNB1 PUM3 BZW1 RIOK2 HNRNPU PRDX3 TCEA1 STMN1 SRSF7

Set: PMC10015890-ADVS-10-2204177-s003.xlsx-NvsG Down-118 DEGs
Study: PMC10015890
